Pathway: BIOCARTA_MPR_PATHWAY
Species: Rattus norvegicus
Database: MSigDB C2, Enrichment Map gene sets
Note: members projected from human orthologs

Genes (19):
- Pgr (progesterone receptor)
- Cdc25c (cell division cycle 25C)
- Mapk3 (mitogen activated protein kinase 3)
- Mapk1 (mitogen activated protein kinase 1)
- Prkar1b (protein kinase cAMP-dependent type I regulatory subunit beta)
- Cap1 (cyclase associated actin cytoskeleton regulatory protein 1)
- Cdk1 (cyclin-dependent kinase 1)
- Rps6ka1 (ribosomal protein S6 kinase A1)
- Pin1 (peptidylprolyl cis/trans isomerase, NIMA-interacting 1)
- Prkacb (protein kinase cAMP-activated catalytic subunit beta)
- Ccnb1 (cyclin B1)
- Paqr5 (progestin and adipoQ receptor family member 5)
- Hras (HRas proto-oncogene, GTPase)
- Acta1 (actin, alpha 1, skeletal muscle)
- Paqr7 (progestin and adipoQ receptor family member 7)
- Myt1 (myelin transcription factor 1)
- Prkar2a (protein kinase cAMP-dependent type II regulatory subunit alpha)
- Adcy1 (adenylate cyclase 1)
- Prkar2b (protein kinase cAMP-dependent type II regulatory subunit beta)
